Gene set: Formin, GTPase-binding domain
Species: Homo sapiens
Database: Harmonizome dataset InterPro Predicted Protein Domain Annotations
Link: https://www.ebi.ac.uk/interpro/entry/IPR010473
Set type: protein domain
Association: protein-protein domain associations by sequence similarity to domain signatures
Measurement: association by computational motif search

Genes (9):
DAAM1, DAAM2, DIAPH1, DIAPH2, DIAPH3, FMNL1, FMNL2, FMNL3, INF2
